Cell type: Chamber cell, Heart
Species: Mus musculus
Database: CellMarker 2.0
Cell Ontology: CL:4030009
Papers: Modeling Human TBX5 Haploinsufficiency Predicts Regulatory Networks for Congenital Heart Disease. Developmental cell 2020 (PMID 33321106)
Tissue: Heart
Condition: normal

Marker genes (1):
- Nppa (natriuretic peptide type A): experiment (PMID 33321106)
